# sitosterolemia 1

Organism: Homo sapiens
Source: Alliance of Genome Resources disease annotations
Evidence codes: IAGP association of genotype and phenotype

A sitosterolemia that has material basis in homozygous or compound heterozygous mutation in the ABCG8 gene on chromosome 2p21.

Associated genes (1):
- ABCG8 (ATP binding cassette subfamily G member 8): implicated, IAGP

Identifier: DOID:0070634
Synonyms: STSL1
Parent terms: is a sitosterolemia
